Organism: Homo sapiens
Source: DGIdb

Targets (4):
- ALDH1A1 (aldehyde dehydrogenase 1 family member A1): DTC
- ATXN2 (ataxin 2): DTC
- GMNN (geminin DNA replication inhibitor): DTC
- NFE2L2 (NFE2 like bZIP transcription factor 2): DTC

Compound: GNF-PF-2383
